GO term: mitochondrion inheritance
Species: Candida parapsilosis CDC317
Database: Gene Ontology annotations
Description: The distribution of mitochondria, including the mitochondrial genome, into daughter cells after mitosis or meiosis, mediated by interactions between mitochondria and the cytoskeleton.
Identifier: GO:0000001
Synonyms: mitochondrial inheritance
Parent terms: is a organelle inheritance; is a mitochondrion distribution
Aspect: biological process
Evidence codes: IEA electronic annotation

Genes annotated directly (1):
- CPAR2_200420 (uncharacterized protein): acts upstream of or within, IEA
